Organism: Homo sapiens
Source: DGIdb

Targets (6):
- CHRNA1 (cholinergic receptor nicotinic alpha 1 subunit): inhibitor; ChEMBL
- CHRNB1 (cholinergic receptor nicotinic beta 1 subunit): inhibitor; ChEMBL
- CHRND (cholinergic receptor nicotinic delta subunit): inhibitor; ChEMBL
- CHRNE (cholinergic receptor nicotinic epsilon subunit): inhibitor; ChEMBL
- CHRNG (cholinergic receptor nicotinic gamma subunit): inhibitor; ChEMBL
- RAD52 (RAD52 DNA repair protein): DTC

Compound: PANCURONIUM BROMIDE
